Organism: Mus musculus
Source: miEAA, miRTarBase mature

microRNAs (10):
- mmu-miR-15a-5p
- mmu-miR-15b-5p
- mmu-miR-16-5p
- mmu-miR-1907
- mmu-miR-195a-5p
- mmu-miR-3059-5p
- mmu-miR-322-5p
- mmu-miR-497a-5p
- mmu-miR-503-5p
- mmu-miR-712-5p

microRNA set: Tifab
